GeneRIF Biological Term Annotations
Organism: Homo sapiens
Source: Harmonizome
Statements describing functions of genes distilled from biomedical publications

s106: CDK2, ESR1, SPATA13
s92: BRF1, CDK2, MAPKAPK2
p170: ABCB1, CDKN1B
segas: TSC1, TSC2
gemtuzumab: ABCB1, BAK1, BAX, CD33
pfa100: GP6, ITGB3
mir10a10b: MIR10A, MIR10B, PTEN, TGFB1
sorbin: SORBS1, SORBS2
hyperpigmented: KCNE1, POMC, TYR, TYRP1
bicalutamide: AR, CCNA2, CYP46A1, IGF1, IL6, NCOA2
  A sulfone that is an oral non-steroidal antiandrogen used in the treatment of prostate cancer and hirsutism. (Chemical Entities of Biological Interest Ontology, CHEBI_3090)
sca16: CNTN4, ITPR1, SUMF1
shd1: MLPH, RAB27A, SAC3D1, STAT5A
megaloblastic: AMN, DHFR, SLC19A2, TCN2
p67: F2R, PRDX6
loperamide: ABCB1, CCK
  A synthetic piperidine derivative, effective against diarrhoea resulting from gastroenteritis or inflammatory bowel disease. (Chemical Entities of Biological Interest Ontology, CHEBI_6532)
glycogenolysis: FABP1, GYG1, GYS1, PDP1
  The chemical reactions and pathways resulting in the breakdown of glycogen, a polydisperse, highly branched glucan composed of chains of D-glucose residues. (Gene Ontology, GO_0005980)
ss18: SS18, SS18L1, SSX1
  synovial sarcoma translocation, chromosome 18.  (NCBI Entrez Gene Database, 6760)
hurthle: PVALB, RET
phi1: BANP, PPP1R14B
pc282y: BMP2, CYBRD1, HFE, TFR2
buruli: SLC11A1, WASL
pf4942847: AKT1, HSP90AA1
drip130: ELF3, ERBB2, KISS1, MED23, SP1
transamidase: ALPL, GPAA1
ergotamine: HTR1B, HTR2B, HTR5A
  A peptide ergot alkaloid that is dihydroergotamine in which a double bond replaces the single bond between positions 9 and 10. (Chemical Entities of Biological Interest Ontology, CHEBI_64318)
prdm5: GFI1, PRDM16, PRDM2, PRDM5, ZNF469
  PR domain containing 5. The protein encoded by this gene is a transcription factor of the PR-domain protein family. It contains a PR-domain and multiple zinc finger motifs. Transcription factors of the PR-domain family are known to be involved in cell differentiation and tumorigenesis. [provided by RefSeq, Jul 2008] (NCBI Entrez Gene Database, 11107)
globus: GABRA1, PRKN, PINK1, TOR1A
sat2: B4GALNT1, SAT2, SLC26A1
  spermidine/spermine N1-acetyltransferase family member 2.  (NCBI Entrez Gene Database, 112483)
p00009: GAD2, XRCC6
papss: PAPSS1, SULT1E1
